invasive lobular carcinoma
Drosophila melanogaster, Alliance of Genome Resources disease annotations

A breast lobular carcinoma that is characterized by infiltration into the tissue of the breast outside of the lobule where it originated.

Identifier: DOID:3457
Synonyms: infiltrating lobular carcinoma; invasive lobular breast carcinoma
Parent terms: is a breast lobular carcinoma
Evidence codes: IEA electronic annotation

Associated genes (5):
- alpha-Cat (alpha Catenin): marker via orthology, IEA based on CTNNA1 (Hsa)
- arm (armadillo): marker via orthology, IEA based on CTNNB1 (Hsa)
- CycD (Cyclin D): marker via orthology, IEA based on CCND1 (Hsa) | implicated via orthology, IEA based on CCND1 (Hsa), CCND2 (Hsa)
- Egfr (Epidermal growth factor receptor): marker via orthology, IEA based on ERBB2 (Hsa)
- Stat92E (Signal-transducer and activator of transcription protein at 92E): marker via orthology, IEA based on STAT5A (Hsa)
